Organism: Homo sapiens
Source: Gene Ontology annotations
Aspect: molecular function
Evidence codes: IDA direct assay; IEA electronic annotation; TAS traceable author statement

Genes annotated directly (3):
- MGAT4A: enables, TAS PMID:10024668; IDA PMID:17006639; TAS; IEA
- MGAT4B: enables, IDA PMID:10372966; TAS PMID:10372966; IDA PMID:17006639; TAS; 1 more
- MGAT4C (MGAT4 family member C): enables, TAS; IEA

GO term: alpha-1,3-mannosylglycoprotein 4-beta-N-acetylglucosaminyltransferase activity
Catalysis of the reaction: UDP-N-acetyl-D-glucosamine + (N-acetyl-beta-D-glucosaminyl-1,2)-alpha-D-mannosyl-1,3-(beta-N-acetyl-D-glucosaminyl-1,2-alpha-D-mannosyl-1,6)-beta-D-mannosyl-R = UDP + N-acetyl-beta-D-glucosaminyl-1,4-(N-acetyl-D-glucosaminyl-1,2)-alpha-D-mannosyl-1,3-(beta-N-acetyl-D-glucosaminyl-1,2-alpha-D-mannosyl-1,6)-beta-D-mannosyl-R.
Identifier: GO:0008454
Synonyms: alpha-1,3-mannosylglycoprotein beta-1,4-N-acetylglucosaminyltransferase activity
Parent terms: is a acetylglucosaminyltransferase activity; is a catalytic activity, acting on a glycoprotein
